ABprpppaapa
Caenorhabditis elegans, WormBase anatomy annotations

embryonic cell

Identifier: WBbt:0006549
Parent terms: is a embryonic cell

Genes expressed here (4):
- egl-18 (Putative transcription factor egl-18): WBPaper00004833
- elt-6 (Transcription factor elt-6): WBPaper00004833
- hcp-3 (Histone H3-like centromeric protein hcp-3): uncertain, WBPaper00005281
- ten-1 (EGF-like domain-containing protein;Teneurin-1;Tox-GHH domain-containing protein): WBPaper00025239

Genes expressed here: enriched, WBPaper00061340 (300):
aak-1, AH9.3, algn-10, anoh-2, ari-1.4, asp-4, ate-1, atf-2, B0205.12, B0285.3, bath-38, baz-2, ben-1, bmk-1, C01A2.1, C03C11.1, C08F1.10, C09D4.2, C09G4.4, C15F1.8, C16A3.2, C16D9.5, C23F12.4, C24H12.1, C24H12.2,
C27A2.8, C34F6.5, C40A11.2, C40A11.3, C40A11.4, C40A11.6, C42D4.18, C45B11.8, C45B11.9, C50F4.4, C50H11.13, C53D6.6, cank-26, cbs-1, ccb-2, ccep-135, cdk-1, cec-5, ceh-20, ceh-30, ceh-48, cfi-1, cku-70, cnd-1, cpf-1,
cpg-4, cpt-3, ctsa-1.1, cutl-9, cya-1, cyk-4, cyn-13, D1046.18, dgn-1, div-1, dot-1.4, dpt-1, dyf-2, dyf-7, E01A2.8, E01G4.5, efl-3, egl-46, egl-5, enee-1, eor-1, epc-1, erh-2, F01D4.5, F08C6.5,
F09G2.8, F10C1.9, F10E7.1, F11A10.5, F23F1.10, F26F4.8, F29G9.1, F32E10.5, F35B3.7, F35D2.2, F35D2.3, F36A2.3, F39B2.3, F40G9.15, F40G9.17, F40G9.6, F40H3.6, F41C3.7, F42G2.5, F45E4.6, F48E3.6, F48E3.9, F52B10.3, F52B5.7, F53B1.8,
F53C3.11, F53C3.4, F54E7.9, F55B12.2, F56A8.4, F56B3.6, F58D2.3, F58H1.5, fbxb-100, fbxb-103, fbxb-11, fbxb-37, fbxb-42, fbxb-43, fbxb-44, fbxb-77, fbxb-81, fbxb-85, fbxb-88, fbxc-19, fbxc-20, fbxc-29, fbxc-51, fkh-10, fkh-8,
fmi-1, fsn-1, gtap-1, gtf-2H5, hcp-1, helq-1, hil-2, hil-3, hil-7, him-1, hinf-1, his-24, his-6, his-60, hlh-14, hmg-1.1, hmg-1.2, hmg-11, homt-1, hyls-1, ify-1, inpp-5K, K01A2.4, K02E7.10, kbp-2,
klp-19, knl-2, kola-3, lbp-1, lbp-3, lem-3, lido-9, lin-17, lin-31, lin-5, lip-1, lmbr-1, lron-11, mab-20, maco-1, mau-8, meic-1, met-1, mis-12, mix-1, mnk-1, mob-3, mps-2, mzt-1, ndc-80,
nhr-171, nhr-91, nmtn-1, nop-1, npp-26, orc-1, osm-6, pal-1, pgp-10, pif-1, plk-1, pmp-3, pole-4, polg-1, pop-1, ppm-1.D, pqn-65, pxd-1, pygo-1, R02D5.1, R04A9.7, R04B3.2, R05D3.8, R05G9.3, R09F10.3,
R11G1.2, R12H7.4, R13A5.11, rfc-3, rgs-1, ric-19, rmh-2, rsa-1, rsa-2, sap-49, scl-27, sea-1, sel-10, set-3, sgo-1, shc-2, skr-19, skr-20, skr-21, sld-5, smc-3, smu-1, smu-2, snr-3, snrp-40.1,
soem-1, spd-1, spo-11, sra-13, sre-27, sto-1, str-249, strl-1, swsn-2.2, swsn-9, syd-9, sys-1, T01B10.5, T05A7.3, T05B11.7, T05F1.4, T09B4.5, T16A1.10, T19C4.24, T24B8.3, T25E4.2, T27A1.2, T28B8.1, T28D6.4, T28D9.1,
taf-5, tag-342, tlp-1, tmed-13, top-2, tost-1, ttc-5, uev-1, ugt-50, ulp-2, unc-116, ung-1, usp-5, vab-1, W04A4.2, W04A8.1, W04A8.3, W04A8.4, W04B5.5, W08A12.3, W10D9.1, wdr-37, Y105C5A.1268, Y105E8B.6, Y17G9B.11,
Y17G9B.2, Y17G9B.8, Y38H6C.15, Y39A3A.3, Y39E4B.6, Y40A1A.3, Y43B11AL.1, Y45G5AM.7, Y47G6A.31, Y48G1C.12, Y53F4B.62, Y54E5A.5, Y54F10BM.9, Y54G2A.36, Y55B1AR.2, Y57G11C.36, Y57G11C.51, Y67H2A.10, Y69A2AR.32, Y71G10AR.4, Y73F8A.13, Y75B8A.18, zag-1, ZK1098.6, ZK930.6
